Organism: Sus scrofa
Source: Gene Ontology annotations
Aspect: cellular component
Evidence codes: IEA electronic annotation

Genes annotated directly (1):
- SPTBN2 (spectrin beta, non-erythrocytic 2): is active in, IEA

GO term: postsynaptic spectrin-associated cytoskeleton
The portion of the spectrin-associated cytoskeleton contained within the postsynapse.
Identifier: GO:0099189
Parent terms: is a spectrin-associated cytoskeleton; is a postsynaptic cytoskeleton
